# Spinal shock

Organism: Homo sapiens
Source: Enrichr library Rare Diseases AutoRIF Gene Lists
Set type: genes associated with a disease
Resource: https://amp.pharm.mssm.edu/geneshot/

Genes (115):
PTGS2, BAG1, DDIT3, HMOX1, MAG, POMC, KY, TNF, MAL, SETX, FST, NGF, POLE, DSP, TF, BSCL2, HSPB8, MTOR, ATM, MPO, C6, FAS, STIP1, C3, TCF3,
HSPB2, CASP1, APC, STUB1, CD14, NRM, C2, PGC, TST, CRYAB, GRP, ITCH, CBS, TRPV1, SRC, TYR, ATF3, CD4, SOD1, FGF2, COIL, C5, BCR, DCTN1, PPARGC1A,
TRPV4, EBP, MARCO, TRH, HSPB3, TLR4, HEBP1, BCL2, IL10, BDNF, HSPA12B, C9orf72, HSPD1, MSC, OLIG2, XBP1, REN, ATF4, NOS2, HSF1, FOXP3, NFE2L2, GAL, E2F1, SACS,
CA2, TPM3, DNAJB2, HSPA8, GDNF, RAN, MBP, CASP3, HSPB1, CNP, NSF, CIC, STAR, GARS1, HMGB1, HSPA5, VIP, KIT, PRKN, TG, HSPB6, BECN1, BAG3, C7, BAX,
PML, GFAP, BAD, NTS, ADM, ARC, SQSTM1, ERP29, FOS, RET, IVD, ATF6, GAN, SMN1, PCNA
